# conduct disorder

Organism: Saccharomyces cerevisiae S288C
Source: Alliance of Genome Resources disease annotations
Evidence codes: IEA electronic annotation

A specific developmental disorder marked by a pattern of repetitive behavior wherein the rights of others or social norms are violated.

Associated genes (1):
- LTP1 (tyrosine protein phosphatase LTP1): implicated via orthology, IEA based on ACP1 (Hsa)

Identifier: DOID:12995
Synonyms: behavior disorder; conduct disorders
Parent terms: is a Attention Deficit and Disruptive Behavior Disorders
